Disease: Usher syndrome type 2
Species: Rattus norvegicus
Database: Alliance of Genome Resources disease annotations
Description: An Usher syndrome characterized by mild to severe congenital hearing impairment, normal vestibular function and later development of retinitis pigmentosa.
Identifier: DOID:0110827
Synonyms: USH2; Usher Syndrome, Type II
Parent terms: is a Usher syndrome
Child terms with annotated genes: Usher syndrome type 2A (2); Usher syndrome type 2C (3); Usher syndrome type 2D (1)
Evidence codes: IEA electronic annotation

Associated genes (1):
- Ush2a (usherin): implicated via orthology, IEA based on USH2A (Hsa); IEA based on USH2A (Hsa), ush2a (Dre)

Further genes annotated to more specific terms (4):
- Pdzd7 (PDZ domain containing 7)
- Whrn (whirlin)
- Adgrv1 (adhesion G protein-coupled receptor V1)
- Slc4a7 (solute carrier family 4 member 7)
